Organism: Homo sapiens
Source: ChEA3 tissue library, lung
Content: genes co-expressed with the factor in samples of this tissue

Co-expressed genes (300):
DLL4, CLEC1A, RASIP1, CLDN5, ADGRL4, SELE, ACKR1, SCARF1, GJA4, BCL6B, LCN6, DEPP1, PLA1A, CSF3, CCL21, SOX18, AFAP1L1, SOX7, CDH5, LYVE1, C2CD4B, FLT1, MMRN2, S1PR1, TCF15,
ICAM1, LRRC32, DNAJB4, C1QTNF5, CA4, ADAMTS4, PCDHB4, GPR4, KANK3, PCDH12, SPHK1, SOCS2, FLT4, CLEC14A, OR2S1P, TIE1, SOCS3, IGLV7-43, GALNT18, TM4SF1, EXOC3L1, CSF1, RHOJ, ROBO4, CX3CL1,
TACR1, SLC10A6, IL33R, BAG3, PALD1, FAM107A, ADCY4, ECSCR, ERG, IL3RA, THBD, PLPP1, RND1, RP11-477L16.2, TLL1, CYYR1, RP11-432M24.4, EDNRB, TNFSF9, SLCO2A1, CD40, ST6GALNAC3, CASP12, CLIC2, PODXL,
ARHGEF15, IL15RA, RAMP2, HYAL2, TEK, MYRIP, VCAM1, GNA14, LMO2, CCL14, SERPINE1, HSPB8, PLSCR4, IL6, CD93, CALCRL, ACVRL1, CEBPD, TMEM204, DIPK2B, MT1M, GIMAP8, F8, CD34, KDR,
FGD5, APOLD1, C1orf115, HSPA12B, HEY1, HSPA6, IL33, MED24, SASH1, GIPC2, MYCT1, JAM2, PLPP3, PLEKHO2, EFCC1, HLA-E, LMCD1, MRPL32P1, SWAP70, PLVAP, LHFPL6, LDB2, ACKR3, RP11-767C6.1, PECAM1,
SPARCL1, THSD1, CLEC3B, VWF, HLX, EMCN, CD200, MEDAG, ENPP2, RP13-157F18.2, RP11-122G18.9, EGFL7, RP11-219G17.6, NOTCH4, LRRC70, STX12, ACE, NPR1, PTPRB, PGF, RP11-403D15.1, ETS2, TIMP3, PLEKHG1, LRCH1,
IGHV3-25, ABI3BP, CRHBP, MT1A, PIGCP2, CNRIP1, ADAMTS1, PRX, RP11-216L13.16, ARHGAP31, JUNB, IGHV3-52, FAM43A, IRAK2, SH3BP5, ZFP36, PMP22, GDF3, RNF19B, ZNF423, CRIPTOP7, BMP15, DCHS1, TSPAN7, IL1R1,
ITPRIP, ADPRH, RPGR, IGLJ3, STOM, SEMA3G, RPS26P21, DKK2, EFEMP1, AOC3, IGLC6, PCDH17, TCF4, RAI2, HTR3C, STXBP6, IGHV7-34-1, IRF1, IGHJ1, ENG, SH2D3C, AVPR2, YBX3, IGKV2OR22-4, PPFIBP1,
EDN1, USP12, IGHV3-72, PDGFB, SLCO4A1, IGLCOR22-1, KLF9, EPAS1, CASKIN2, APOL3, TAMALIN, MMRN1, CITED4, AQP1, CCDC85A, HSPA7, DYSF, PTGIS, PRKCE, KL, OR6N1, EFNB1, IGLV2-5, IGLC4, ARID5A,
ARF4P4, PDLIM3, TSPAN12, KLF10, TGFBR2, LTBP4, GALNT15, PREX2, PDPN, SHROOM4, GPIHBP1, FZD4, CSRNP1, PTP4A3, LIMS2, IGKJ3, RP11-709A23.2, IGLL3P, THEM7P, BMP2, TBC1D9, HAPLN3, EHD4, IGHV3-41, GPX3,
RAPGEF4, CHRDL1, TNXB, MGP, RP11-341B24.3, KRT19P4, PNRC2, IGHV3OR16-6, HEYL, ESAM, WWTR1, RPS6KA2, LCN10, HSPA1B, IGHV3-63, IGHV3OR16-11, SRPX, HBEGF, VEGFD, NOS3, CH17-212P11.4, SULT1C4, SNRK, RCAN1, CLIC4,
KLF11, DPEP1, KLF7, SLIT3, IGHA1, BHLHE40, IGKV2-10, RGS5, PAPSS2, TLNRD1, SYNPO, PGAM1P3, GIMAP5, GS1-345D13.1, CCM2L, IGHV1OR15-9, RAMP3, IGLV10-54, PARP1P2, IGHV3-60, YPEL2, ECM2, TMOD1, STAT5A, C11orf96

Transcription factor: SOX17 (SRY-box transcription factor 17)
